# bundle of His cell action potential

Organism: Sus scrofa
Source: Gene Ontology annotations
Aspect: biological process
Evidence codes: IEA electronic annotation

An action potential that occurs in a bundle of His cell.

Genes annotated directly (1):
- SCN10A (sodium voltage-gated channel alpha subunit 10): involved in, IEA

Further genes annotated to more specific terms (2):
CACNA2D1 TRPM4

Identifier: GO:0086043
Synonyms: bundle of His cardiac muscle cell action potential
Parent terms: is a cardiac muscle cell action potential; part of bundle of His cell to Purkinje myocyte signaling
Child terms with annotated genes: membrane depolarization during bundle of His cell action potential (2)
